Organism: Homo sapiens
Source: UniBind robust binding sites (part 2 of 6)
Method: ChIP-seq peaks with a well-placed motif match, within 1000 bases of a transcription start site; from most of the collection's experiments

Genes with a site, most supported first, continued:
ENSG00000239828, BBX, ENSG00000241295, AC026341.1, IGSF11-AS1, GSK3B, HSPBAP1, LINC01471, ENSG00000282975, ATP2C1, MRPL3, LOC105374114, EPHB1, SLC25A36, CP, TM4SF18, WWTR1, ENSG00000289086, DHX36, TIPARP, AC092944.1, SMC4, GOLIM4, AC069243.1, SKIL,
NLGN1, LINC00578, PIK3CA, CCDC39-AS1, FXR1, AC012081.1, AC084211.1, POLR2H, LPP, LPP-AS2, TPRG1, ENSG00000234076, ENSG00000223812, ENSG00000286624, AC069421.3, LINC02028, TMEM44, ENSG00000229334, LSG1, PPP1R2, AC069213.1, NCBP2, NCBP2AS2, DLG1, RPL35A,
STX18-IT1, STX18, CRMP1, BLOC1S4, RNA5SP152, PACRGL, ATP5MGP3, LINC02473, LOC105374409, GUF1, SLAIN2, CRACD, ENSG00000290817, IGFBP7, AC111197.1, ENSG00000289308, RUFY3, AC009570.1, FRAS1, SEC31A, ARHGAP24, MAPK10, ENSG00000284968, FAM13A, MMRN1,
BMPR1B, UBE2D3, CISD2, SEC24B, CASP6, ENSG00000249519, AP1AR, ENSG00000260526, MIR367, ENSG00000178636, ENSG00000289243, ANAPC10, ABCE1, ENSG00000285713, ENSG00000231841, AC093599.1, ENSG00000288637, NPY1R, MARCHF1, DDX60, CLCN3, RNU2-34P, CENPU, ENSG00000250645, AC027335.1,
DNAH5, FBXL7, RETREG1, AC026785.3, AC113370.1, CDH6, RAI14, DNAJC21, ENSG00000250629, DAB2, ANXA2R, PAIP1, MRPS30-DT, GPBP1, ENSG00000289152, RPL35AP14, NLN, SGTB, ENSG00000285804, AC008972.1, FAM169A, ENSG00000289639, ZBED3, PDE8B, HOMER1,
ATG10, VCAN, EDIL3, EDIL3-DT, AC123595.1, ENSG00000287180, AC008840.1, AC009126.1, FAM174A, FAM174A-DT, ST8SIA4, ENSG00000289912, AC024587.2, PJA2, RN7SKP57, ENSG00000224032, SNORA13, EPB41L4A-DT, YTHDC2, TRIM36, CEP120, ENSG00000250602, ETF1, IK, NDUFA2,
MIR3655, VTRNA1-3, PCDHA10, PCDHA11, ENSG00000288892, PCDHB2, TAF7, ENSG00000288095, ARAP3, SPRY4, LINC01844, FGF1, CSNK1A1, TCOF1, ENSG00000254186, CCNG1, HMMR, NUDCD2, TLX3, ENSG00000275038, RNA5SP200, BOD1, HNRNPH1, CANX, MAML1,
ZFP62, DUSP22, LINC02525, PSMG4, MIR7853, MIR5683, AL136361.1, LOC105374910, TFAP2A, TMEM14B, TMEM14B-DT, ENSG00000272162, HIVEP1, GFOD1, E2F3, ENSG00000289981, LOC105374971, DCDC2, LINC02828, ENSG00000288851, AL133268.4, U91328.2, H4C3, H4C5, H2BC8,
BTN3A2, ZNF322, ENSG00000290009, ZNF391, H2BC16P, H2AC16, H4C13, ZSCAN16, ENSG00000290051, ENSG00000288747, MAPK14, ENSG00000246982, NFYA, OARD1, C6orf132, RPL7L1, KLHDC3, MEA1, SRF, MAD2L1BP, GTPBP2, SCIRT, CDC5L, CYP39A1, SLC25A27,
TNFRSF21, AL356421.2, MCM3, ENSG00000216775, AL646090.2, ADGRB3, COX7A2, MYO6, PHIP, AL356776.2, LOC100132659, DOP1A, ZNF292, LOC124901355, PNRC1, PNRC1-DT, BACH2, ENSG00000260271, MANEA, MANEA-DT, MIR2113HG, CD24, SNX3, ENSG00000286562, CCDC162P,
TRAPPC3L, CALHM5, LAMA2, ENSG00000226149, ARHGAP18, AKAP7, MED23, ENPP3, SLC18B1, SGK1, RPL31P29, AL355297.3, SYNJ2, ENSG00000286805, Z97205.2, AL590302.1, HPAT5, AL136129.1, AL078605.1, ENSG00000235944, ENSG00000291099, ENSG00000244167, PHF14, C7orf78, ANKMY2,
BZW2, TSPAN13, ITGB8, ENSG00000289109, RNU6-1103P, SNX10-AS1, SKAP2, ENSG00000274396, ENSG00000274864, CREB5, AC007285.2, ENSG00000196295, LSM5, DPY19L1, HERPUD2, HERPUD2-AS1, GLI3, POLM, OGDH, ENSG00000285536, AC004830.2, LINC01445, VSTM2A, ZNF138, ENSG00000282381,
GTF2IRD1, ENSG00000289059, PHTF2, RPL13AP17, SEMA3C, SEMA3A, ABCB4, ENSG00000105793, ENSG00000280440, DLX5, ZKSCAN1, GAL3ST4, STAG3, GPC2, SRRT, ENSG00000235926, PSMC2, CTB-30L5.1, RPS2P31, GARIN1B, ENSG00000242162, NRF1, CPA5, CREB3L2, LOC124900243,
DUTP3, EZH2, LOC155060, CDK5, SLC4A2, ABCF2, ABCF2-H2BK1, PRKAG2, ENSG00000290095, RBM33, UBE3C, TDRP, RN7SL178P, TNKS, ENSG00000253695, PINX1, LONRF1, PCM1, LZTS1, TNFRSF10B-AS1, TNFRSF10B, PPP2R2A, DPYSL2, FBXO16, INTS9,
HMBOX1, RBPMS, TTI2, SNORD13, ENSG00000287152, IDO2, AC048387.1, GPAT4, ENSG00000253133, XKR4-AS1, YTHDF3, LOC105375875, ENSG00000253894, AC084082.1, SGK3, LINC01603, MSC, GDAP1, CRISPLD1, ZC2HC1A, ENSG00000286675, LOC124901966, ZBTB10, AC012533.1, RUNX1T1,
TRIQK, UQCRB, MTDH, AP002982.2, RPL30, ENSG00000288752, ENSG00000253991, ENSG00000275905, NUDCD1, ENY2, EBAG9, EBAG9UORF, EIF3H, UTP23, ENPP2, AC108136.1, ENSG00000253438, MIR3686, ENSG00000253507, PTK2, KANK1, BRD10, MIR4665, LURAP1L-AS1, NFIB,
ENSG00000237137, BNC2, ADAMTSL1, MTAP, ENSG00000264545, ELAVL2, AL161628.1, NFX1, NUDT2, KIF24, DNAJB5, DNAJB5-DT, RNF38, ABHD17B, C9orf85, PCA3, ENSG00000270691, ISCA1, ENSG00000288968, ENSG00000158169, LOC112268039, ANP32B, ABCA1, ENSG00000228143, RPS21P5,
DNAJC25, DNAJC25-GNG10, LRRC37A5P, POLE3, C9orf43, AL138895.1, DELEC1, CDK5RAP2, RAB14, MIR181A2HG, ENSG00000236643, EEIG1, GOLGA2, SWI5, PTPA, AL161785.2, TOR1A, EXOSC2, CACFD1, RNU6ATAC, MRPS2, PIERCE1, NPDC1, SAPCD2, SHROOM2,
MID1, ENSG00000282840, CA5B, IL1RAPL1, UBA1, CDK16, FTSJ1, PQBP1, TIMM17B, OTUD5, ENSG00000288908, PPP1R3F, GSPT2, WNK3, UBQLN2, HEPH, IGBP1, GDPD2, DLG3, DLG3-AS1, NONO, NHSL2, MAP2K4P1, PGK1, LPAR4,
ARMCX5, ARMCX5-GPRASP2, RBM41, RNU1-57P, ENOX2, FHL1, IDH3G, SSR4, MTND2P28, MTND1P23, HES4, ATAD3B, MORN1, RER1, MEGF6, GPR153, HES2, ZBTB48, DNAJC11, ENSG00000237436, ERRFI1, CTNNBIP1, UBE4B, TARDBP, MTHFR,
MFN2, AL096840.2, DHRS3, ENSG00000288927, FHAD1, ENSG00000235084, ENSG00000237301, FBLIM1, ARHGEF19, RNU1-2, VWA5B1, EIF4G3, AL031005.2, USP48, LINC00339, LINC01635, ENSG00000289694, ID3, SRSF10, CLIC4, MIR4425, ENSG00000284657, MACO1, ZNF593, C1orf232,
UBXN11, ARID1A, ENSG00000231207, AHDC1, PPP1R8, ENSG00000286433, RCC1, SNHG12, SNORA16A, YTHDF2, ENSG00000289291, EPB41, LINC01778, TINAGL1, ENSG00000229167, TMEM39B, AL445248.1, ENSG00000290045, MARCKSL1, ENSG00000254553, ZBTB8B, ZBTB8A, ENSG00000278966, ZNF362, CSMD2-AS1,
AGO1, TRAPPC3, MTF1, ENSG00000230955, SF3A3, AL354702.2, MYCL, RLF, NFYC, ENSG00000233118, ERMAP, SVBP, TMEM53, ARMH1, PRDX1, ENSG00000225447, TMEM69, NSUN4, SPATA6, CDKN2C, TXNDC12, BTF3L4, AL591167.1, SCP2, CZIB,
CZIB-DT, TMEM59, JUN, ENSG00000290013, FGGY, FOXD3, FOXD3-AS1, ITGB3BP, EFCAB7, SGIP1, LRRC40, LOC105378798, ENSG00000227016, AC105271.1, AC103591.3, ADGRL4, ADGRL2, ENSG00000233008, PRKACB, ENSG00000271576, AC092807.2, AC092807.3, CCN1, ODF2L, SH3GLB1,
ENSG00000274321, PKN2, AL391497.1, ZNF326, ZNF644, DIPK1A, AC118469.2, ABCD3, AC093117.1, SLC44A3-AS1, ALG14, FRRS1, AL589990.1, OLFM3, COL11A1, SLC25A24, AL359258.2, ENSG00000280186, AKNAD1, CLCC1, CFAP276, AL450468.2, AHCYL1, LINC01750, MAGI3,
NRAS, LINC01762, MIR942, HSD3B1, POLR3C, RNF115, PEX11B, GNRHR2, LIX1L-AS1, RBM8A, ENSG00000280778, ENSG00000289565, TXNIP, PRKAB2, ENSG00000180867, AC242426.2, BOLA1, H2AC21, ANP32E, RNU2-17P, CIART, ENSG00000289041, FALEC, RN7SL473P, MINDY1,
PRUNE1, SEMA6C, ENSG00000289288, RN7SL444P, TUFT1, AL365436.2, ENSG00000234614, ENSG00000238279, S100A16, TPM3, CFAP141, EFNA4, EFNA4-EFNA3, EFNA1, TRIM46, KRTCAP2, FDPS, SEMA4A, AL139130.1, MIR9-1HG, ENSG00000288835, BCAN-AS2, METTL25B, ISG20L2, DUSP23,
AL121987.1, ITLN2, UFC1, TOMM40L, CFAP126, ENSG00000288670, AL592295.4, AL592295.5, RGS4, RGS5, MGST3, UCK2, POGK, CREG1, ENSG00000285622, ATP1B1, SLC19A2, PRRX1, METTL13, DNM3, SUCO, KLHL20, AL137796.1, ANGPTL1, ENSG00000232750,
ABL2, GLUL, RGSL1, RNASEL, DHX9, ENSG00000287808, NMNAT2, SMG7, SMG7-AS1, RGL1, COLGALT2, RNU7-13P, NIBAN1, IVNS1ABP, ENSG00000273004, TPR, ODR4, CRB1, LHX9, ENSG00000229989, KIF14, CAMSAP2, CSRP1, TIMM17A, UBE2T,
PPP1R12B, ADORA1, AL592146.1, GOLT1A, AL512306.3, TMCC2, LEMD1-AS1, LEMD1-DT, BLACAT1, AC092810.3, CAMK1G, PPP2R5A, PACC1, PROX1, ENSG00000213036, CENPF, KCNK2, ENSG00000229016, EPRS1, ENSG00000231529, MARK1, ENSG00000238042, DISP1, AL359979.1, CNIH4,
WDR26, LBR, ENSG00000234476, AC092811.1, ENAH, ENSG00000289602, SRP9, H3-3A, ENSG00000272562, PARP1, ITPKB, CDC42BPA, DISC1, LOC101927711, RAC1P7, LINC01348, B3GALNT2, LGALS8-AS1, SDCCAG8, CEP170, DESI2, KIF26B, SMYD3-AS1, ZNF695, SH3BP5L,
MIR3124, ZNF672, ZNF692, ZNF692-DT, PGBD2, LINC02669, LINC00705, ENSG00000287023, AKR1C3, CELF2, USP6NL, USP6NL-AS1, CDC123, NUDT5, CDNF, HSPA14, MSANTD7, DCLRE1C, VIM-AS1, SLC39A12-AS1, MIR1915, SKIDA1, COMMD3, COMMD3-BMI1, BMI1,
ARHGAP21, PDSS1, SELENOOLP, ENSG00000279212, ABI1, SVIL, MAP3K8, ENSG00000289874, ZEB1-AS1, SPTLC1P1, ENSG00000289412, AL121748.1, AL117336.1, ZNF33A, ZNF33B, LOC105378268, ZNF487, RNU7-193P, ZNF32, ZWINT, LOC124902546, UBE2D1, RHOBTB1, LOC107984236, AL139240.1,
CTNNA3, RNU6-1250P, DNAJC12, HERC4, TET1, DDX50, SAR1A, LRRC20, PSAP, ENSG00000230526, MICU1, NUDT13, MRPS16, ENSG00000227540, PPP3CB, PPP3CB-AS1, AC073389.1, SEC24C, LOC124902453, ZSWIM8, VDAC2, ZNF503, ZNF503-AS2, AL731575.1, ENSG00000225652,
AL731555.1, AL512662.2, GHITM, RGR, AC067750.1, MINPP1, PTEN, KLLN, MLDHR, RNLS, ENSG00000273497, BTAF1, CPEB3, MARCHF5, KIF11, AL358613.2, MYOF, ENTPD1, ENTPD1-AS1, TLL2, ARHGAP19, FRAT1, ZDHHC16, EXOSC1, MORN4,
PYROXD2, CHUK, ENSG00000227492, OLMALINC, ENSG00000289301, SEC31B, NPM3, KCNIP2, PPRC1, NOLC1, GBF1, CUEDC2, SLC68A1, ARL3, SFXN2, RNU6-1231P, CNNM2, LOC107984265, TAF5, LINC02624, SHOC2, BBIP1, GPAM, ABLIM1, LOC107984273,
VAX1, AC022395.1, LINC02944, INPP5F, RN7SL846P, TACC2, CUZD1, FAM53B, DOCK1, ADGRA1, SIRT3, PSMD13, SLC25A22, PANO1, RPLP2, AC068580.5, TSSC4, PGAP2, STIM1, RRM1, OR52J3, OR56B1, FHIP1B, CNGA4, ZNF143,
KC877392.1, USP47, AC013762.1, FAR1, ENSG00000254791, PSMA1, ENSG00000256206, AC009869.1, RPS13, HPS5, GTF2H1, E2F8, NAV2, ENSG00000270607, SLC17A6, SLC17A6-DT, ANO3, BBOX1, AC110058.1, ARL14EP, ARL14EP-DT, EIF3M, LMO2, ABTB2, ENSG00000255443,
SLC1A2, SLC1A2-AS2, AC087277.2, LRRC4C, AC068205.2, ENSG00000246250, SLC35C1, CRY2, CKAP5, LRP4-AS1, ARFGAP2, PACSIN3, AC018410.2, MADD, ENSG00000290744, UBE2L6, ENSG00000254732, CTNND1, AP002358.1, LINC02739, RN7SKP192, CBLIF, MS4A6E, PRPF19, ENSG00000257052,
TMEM132A, ENSG00000256196, TMEM138, CYB561A3, FADS1, FADS2, EEF1G, ENSG00000289562, SNORA57, CSKMT, ENSG00000255432, C11orf98, TTC9C, TAF6L, AP001160.2, PLAAT5, RCOR2, OTUB1, LINC02724, SAC3D1, SYVN1, SLC22A20P, TIGD3, ENSG00000289231, SLC25A45,
TALAM1, FAM89B, MAP3K11, MUS81, TSGA10IP, AP001107.3, ENSG00000289560, B4GAT1, B4GAT1-DT, AP001107.5, MRPL11, DPP3, ENSG00000255517, SYT12, ENSG00000179038, POLD4, CDK2AP2, ENSG00000289343, KMT5B, MIR3664, MIR3165, FCHSD2, P2RY6, PLEKHB1, UCP2,
AP003717.4, AP001922.6, ENSG00000255507, ENSG00000254915, THAP12, GVQW3, TSKU-AS1, GDPD4, PAK1, AP003680.1, INTS4, GAB2, RNU6-311P, PCF11, LOC124902727, TMEM126B, CREBZF, CCDC83, ENSG00000279742, RNU6-560P, LINC02711, RAB38, NAALAD2, ENSG00000279304, MED17,
AP000786.1, CCDC82, YAP1, TMEM123-DT, WTAPP1, AP001486.2, PDGFD, AASDHPPT, KBTBD3, LINC02719, LOC124902744, CWF19L2, SLC35F2, EXPH5, AP003027.1, RNA5SP349, ENSG00000287245, PPP2R1B, ALG9, TIMM8B, SDHD, ENSG00000255292, BCO2, ANKK1, RNU6-1107P,
NNMT, RBM7, C11orf71, ENSG00000255663, ZPR1, PCSK7, RNF214, CEP164, AP000892.1, TMPRSS4, KMT2A, VPS11, LOC124902769, H2AX, DPAGT1, ENSG00000289124, TRIM29, TECTA, BLID, MIRLET7A2, AP001970.1, AP000866.6, ROBO3, TMEM218, ENSG00000289631,
AP000821.1, AP001893.3, FOXRED1, SRPRA, ENSG00000254591, TP53AIP1, BARX2, ENSG00000289223, VPS26B, KDM5A, WNK1, ENSG00000250770, AC005908.2, RNU6-174P, ENSG00000255966, GAPDH, LRRC23, C12orf57, RNU7-1, MIR141, MIR200C, U47924.1, SLC2A14, RPS20P29, ENSG00000288954,
PHC1, M6PR, OLR1, GABARAPL1, LINC02366, LRP6, DUSP16, GPRC5A, AC022276.1, ENSG00000244573, ENSG00000290040, PIK3C2G, ENSG00000287075, ENSG00000256056, FAR2-AS1, LINC00941, LINC02387, AMN1, AMN1-AS1, RNU6-1069P, BICD1, BICD1-AS1, CNTN1, GXYLT1, PPHLN1,
ZCRB1, AC079684.1, AC012038.1, TMEM117, NELL2, SLC38A2, SLC38A4-AS1, LOC124902923, SLC38A4, HDAC7, KANSL2, ADCY6, ADCY6-DT, DDX23, RND1, RHEBL1, TMBIM6, NCKAP5L, BCDIN3D-AS1, BCDIN3D, TMT1A, AC008121.2, SLC11A2, DAZAP2, ACVR1B,
NR4A1, SLC61A1, OR9K1P, ENSG00000290814, GDF11, ORMDL2, SARNP, DNAJC14, TMEM198B, DGKA, SUOX, IKZF4, ZC3H10, NABP2, PAN2, ATP5F1B, NACA, LRP1, STAT6, SHMT2, AC137834.2, RNU6-879P, AGAP2-AS1, TSPAN31, AC025165.5,
LRIG3, SRGAP1, AC079866.2, ENSG00000255866, CAND1, DYRK2, NUP107, LOC100507250, CPSF6, YEATS4, RAB3IP, LINC02882, ATXN7L3B, GLIPR1L1, AC121761.2, GLIPR1, PHLDA1, ENSG00000257839, AC090679.2, LRRIQ1, TSPAN19, AC010201.3, AC138123.1, CEP83, CEP83-DT,
CFAP54, ANKS1B, ACTR6, SLC17A8, AC084364.3, HSP90B1, TTC41P, MIR3652, TDG, ENSG00000288744, TXNRD1-AS1, TXNRD1, EID3, CHST11, TMEM263, PWP1, FICD, LINC01498, SVOP, ENSG00000279630, USP30, ENSG00000256262, UNG, MVK, MMAB,
ANKRD13A, ENSG00000280426, ENSG00000289311, ATP2A2, VPS29, DRC10, TPCN1, PLBD2, AC079384.2, MAP1LC3B2, RNFT2, ENSG00000290033, CIT, RNU4-1, SIRT4, SRSF9, COQ5, POP5, C12orf43, P2RX4, AC084018.2, LINC02985, ENSG00000280138, AC073593.2, LINC00939,
AC131212.1, ZNF891, ZNF10, ENSG00000256825, ZMYM2, ENSG00000260131, LOC124903134, ENSG00000273167, MTMR6, RPL21, ENSG00000234772, ENSG00000275294, MTIF3, ENSG00000289827, GSX1, CDX2, FLT3, LINC00426, ENSG00000225039, UBE2L5, ENSG00000234535, CCDC169, CCDC169-SOHLH2, SPART, ALG5,
TRPC4, ENSG00000287477, ENSG00000228036, FREM2, PROSER1, NHLRC3, AL162713.1, LACC1, AL512506.1, NUFIP1, GPALPP1, GTF2F2, COG3, RN7SL700P, SUCLA2, NUDT15, SETDB2, KPNA3, AL136301.1, KCNRG, DLEU2, ENSG00000273541, RNASEH2B, SUGT1, LINC02338,
LINC01074, KLF12, ENSG00000232701, COMMD6, UCHL3, SLITRK6, MIR17HG, GPC6, RNA5SP35, GPR180, ENSG00000286334, DOCK9, ENSG00000218502, TM9SF2, AL137139.2, ZIC2, FGF14, TPP2, ERCC5, SLC10A2, AL163534.1, LINC00676, ARHGEF7, CHAMP1, CCNB1IP1,
LOC101929718, NDRG2, TRDD1, TRDD2, TRAJ56, TRAJ26, TRAJ25, DAD1, REM2, PRMT5-DT, AJUBA, ACIN1, ENSG00000289968, NGDN, THTPA, NRL, DCAF11, MIR4307HG, ENSG00000286479, HEATR5A, ARHGAP5, ENSG00000258655, RNU6-7, AL161665.2, BAZ1A,
AL133304.1, PAX9, ENSG00000289687, ENSG00000289903, GEMIN2, PNN, PNN-AS1, MIA2, MIA2-AS1, GLRX5P3, MIS18BP1, LOC100422641, ENSG00000214900, DMAC2L, AL118556.1, LOC124900346, ENSG00000261208, TXNDC16, GPR137C, AL365295.1, CNIH1, SOCS4, MAPK1IP1L, AP5M1, EXOC5,
PSMA3, DAAM1, LRRC9, AL133299.1, HIF1A-AS3, SNAPC1, RHOJ, ENSG00000261242, MTHFD1, ENSG00000234911, GPX2, FNTB, EIF2S1, ACTN1, DCAF5, ERH, SLC39A9, CCDC177, SUSD6, TTC9, TTC9-DT, ENSG00000259115, DPF3, ACOT1, DNAL1,
PNMA1, TMED10, AL691403.2, FOS, TGFB3, AC007686.2, NRXN3-AS2, CEP128, ENSG00000284959, AL136040.2, SPATA7, EFCAB11, ENSG00000259053, TDP1, LINC00642, LINC02317, TTC7B-AS2, ATG2B, GSKIP, BCL11B, AL160313.1, SLC25A29, WARS1, MEG3, ENSG00000225746,
LOC124903387, DYNC1H1, RCOR1, EIF5, ENSG00000291313, MARK3, KLC1, XRCC3, CEP170B, CDCA4, PACS2, MKRN3, MIR4715, GABRG3, ENSG00000215296, KATNBL1, ZNF770, ENSG00000175779, ENSG00000137843, CCDC9B, VPS18, CHAC1, OIP5, NUSAP1, MIR626,
MAPKBP1, EHD4, PLA2G4E-AS1, TTBK2, TMEM62, LCMT2, MAPDA, SORD, ENSG00000259342, AC090527.3, CEP152, ENSG00000259700, SHC4, AC022306.2, GABPB1-IT1, MAPK6, LEO1, RPS13P8, ENSG00000287500, PRTG, SLTM, MYO1E, ENSG00000259750, ENSG00000259238, FOXB1,
ENSG00000289162, ENSG00000240163, RPS27L, SNX1, CIAO2A, SLC51B, SNORA24B, RPL4, ENSG00000259347, SMAD3, EWSAT1, LINC02205, ADPGK, STOML1, PML, MPI, ENSG00000288901, MAN2C1, PTPN9, ETFA, ENSG00000259474, CTSH, TLNRD1, ENSG00000277782, AC027807.2,
LINC00052, POLG, POLG-DT, MIR9-3, MIR9-3HG, IDH2, SEMA4B, HDDC3, ENSG00000258476, MCTP2, ENSG00000289464, AC012409.4, LOC124903587, IGF1R, AC090907.3, LUC7L, LMF1, BAIAP3, JPT2, AL031710.2, E4F1, FLYWCH2, PAQR4, ZSCAN10, ZNF213-AS1,
ZNF263, IFT38, AC004494.1, TFAP4, AC023830.2, MGRN1, DNAAF8, ANKS3, ROGDI, ABAT, ATF7IP2, NUBP1, ENSG00000289073, PRM3, LOC124900380, ZC3H7A, AC007601.2, AC003009.1, MRTFB, UMOD, ENSG00000263237, UQCRC2, AC092119.2, EEF2K, CDR2,
CDR2-DT, ENSG00000260905, ENSG00000279554, AC133552.5, LCMT1, LCMT1-AS1, NSMCE1, NSMCE1-DT, LOC100128079, SBK1, LOC124903670, CLN3, ENSG00000261832, ATXN2L, SH2B1, AC133550.3, MAZ, AC009133.4, TBX6, AC116348.3, PRR14, CTF2P, ORAI3, ENSG00000261487, AC009088.3,
AC074050.2, CLUHP3, KRABD5, VPS35, ORC6, N4BP1, ENSG00000289119, ZNF423, HNRNPA1L3, LINC00919, LINC02180, AKTIP, AC007347.1, AC018553.1, AC007491.1, ENSG00000279764, OGFOD1, NUDT21, ARL2BP, CX3CL1, ADGRG1, KATNB1, SPMIP8, CFAP20, ENSG00000260927,
ENSG00000246898, CMTM3, AC020978.4, ZFP90, VPS4A, DDX19B, ENSG00000260537, IL34, ENSG00000279123, HYDIN, ENSG00000261348, IST1, ENSG00000289937, PMFBP1, AC004943.1, TMEM231, ADAT1, CLEC3A, WWOX, AC009145.3, CMC2, PKD1L2, BCO1, AC099524.1, AC093519.2,
FBXO31, MAP1LC3B, BANP, ENSG00000287351, DPH1, OVCA2, AC090617.10, MNT, CTNS, SHPK, ENSG00000262304, ZZEF1, CYB5D2, UBE2G1, MYBBP1A, RPS12P29, PSMB6, PLD2, RN7SL784P, NUP88, RPAIN, ELP5, CTDNEP1, SPEM1, ENSG00000262880,
MPDU1, MPDU1-AS1, FXR2, WRAP53, TP53, ALOXE3, PER1, RANGRF, GAS7, ADPRM, MAP2K4, RPL21P122, HS3ST3B1, MGC12916, ENSG00000251537, AC005324.5, CENPV, ZNF287, GID4, SPECC1, DHRS7B, LINC01992, TMEM97, TNFAIP1, IFT20,
PROCA1, NEK8, PHF12, CRYBA1, SSH2, EFCAB5, BLMH, TEFM, AC007923.4, ENSG00000280245, LIG3, AC022706.1, SLFN13, TAF5LP1, RPL23, AC006441.4, FBXL20, AC005288.1, CDK12, EIF1, RNA5SP442, BRCA1, NBR1, ENSG00000267002, NMT1,
DCAKD, HEXIM1, AC142472.1, HEXIM2-AS2, ENSG00000291175, GOSR2, ENSG00000261886, ENSG00000262633, KPNB1, SP2, ENSG00000264920, NFE2L1, AC004477.3, ENSG00000251461, FAM117A, PDK2, TOM1L1, MMD, ANKFN1, AC004584.1, SCPEP1, AKAP1, AKAP1-DT, MSI2, CUEDC1,
AC015813.1, DYNLL2, DYNLL2-DT, MTMR4, ENSG00000289147, LOC124904154, PPM1E, MIR301A, PRR11, SKA2, SMG8, TUBD1, PPM1D, INTS2, STRADA, RGS9, WIPI1, PRKAR1A, ABCA9, PRO1804, ABCA5, KCNJ16, ENSG00000288605, ENSG00000234721, RPL38,
GPRC5C, SLC16A5, RNF157-AS1, SNORD1B, SNORD1A, LOC105274304, RNU4-47P, AC111170.1, RN7SL236P, CYTH1, CCDC40, AC127496.5, TEPSIN, NDUFAF8, ENSG00000278200, ENSG00000289140, DCXR, DCXR-DT, NARF, NARF-AS2, CLUL1, YES1, AP000894.4, LOC105371956, CBX3P2,
MYL12A, MYL12B, AP002478.2, ZBTB14, LOC121725015, AP005202.1, RNU6-916P, ANKRD12, NDUFV2-AS1, ENSG00000263627, AP005271.1, AP006219.3, AP005137.2, SEH1L, LDLRAD4, MIR4526, GREB1L, MIR320C1, MIB1, ZNF521, KCTD1, AC012588.1, LOC105372040, CDH2-AS1, DSC3,
RNF125, ENSG00000263917, NOL4, AC104985.2, ELP2, SLC39A6, ENSG00000288917, PIAS2, KATNAL2, SMAD7, CXXC1, CCDC68, AC104365.3, RNU6-567P, ENSG00000260440, AC105094.2, RNF152, PIGN, RELCH, ENSG00000289131, CNDP2, PTGR3, TSHZ1, SLC66A2, RBFA,
AC090360.1, SHC2, FSTL3, PTBP1, MED16, RNU6-9, ATP5F1D, DAZAP1, TCF3, SPPL2B, LSM7, GADD45B, SLC39A3, ENSG00000267001, NCLN, FZR1, ATCAY, DAPK3, PIAS4, MIR7-3HG, KDM4B, RPL36, HSD11B1L, MICOS13, NDUFA11,
VMAC, ENSG00000267314, ENSG00000267740, RFX2, TNFSF9, TIMM44, AC010336.8, ADAMTS10, ZNF559, ZNF559-ZNF177, SLC44A2, TMED1, C19orf38, CARM1, LDLR, ZNF653, ENSG00000267477, ZNF833P, ENSG00000286098, ZNF20, ENSG00000213297, ZNF625, ZNF136, ZNF44, ZNF443,
ENSG00000268870, TRIR, GCDH, TRMT1, IER2, C19orf53, AC008686.1, ENSG00000267519, DCAF15, TPM4, RAB8A, EPS15L1, NWD1, ANKLE1, MRPL34, GTPBP3, KCNN1, MPV17L2, JUND, MIR3188, LSM4, PGPEP1, SSBP4, FKBP8, SUGP1,
MAU2, ZNF14, ZNF93, ZNF682, ZNF826P, ZNF626, ENSG00000269110, ENSG00000268892, ZNF730, AC074135.1, LINC01224, ZNF681, AC092279.1, LINC00662, LINC02987, LINC00906, ZNF181, AC020910.5, MIR6887, AC002128.2, LINC01531, ALKBH6, ENSG00000248101, LOC101927572, CLIP3,
ZNF146, ZNF565, ZNF566, ZNF566-AS1, AC092295.1, ZNF260, ZNF585A, ZNF527, ZNF793, ZNF793-AS1, SIPA1L3, WDR87, SPRED3, AKT2, LTBP4, SNRPA, ACTMAP, AXL, TMEM91, ENSG00000255730, DMAC2, RPS19, RABAC1, CIC, PAFAH1B3,
PRR19, MEGF8, LINC03078, ZNF575, SMG9, ZNF284, ZNF234, ENSG00000289428, ZNF227, CEACAM16-AS1, TOMM40, ENSG00000267282, GEMIN7, FOSB, ERCC1, OPA3, GIPR, QPCTL, SNRPD2, NANOS2, HIF3A, CCDC8, PNMA8C, PRKD2, SLC1A5,
TMEM160, SAE1, CCDC9, AC008532.1, RPL18, AC026803.2, RCN3, LOC105372435, ENSG00000269179, MYH14, ZNF175, ENSG00000289967, ZNF432, AC011468.5, ZNF616, PPP2R1A, ZNF836, ENSG00000267827, AC010320.1, ZNF766, ZNF528, ZNF528-AS1, ZNF611, MIR512-1, MIR512-2,
MYADM, PRKCG, PPP1R12C, PTPRH, ZNF416, TPRG1LP1, ZNF587B, ZNF256, ZSCAN18, ZNF329, ZSCAN22, LOC105372480, UBE2M, MYT1L, EIPR1, ENSG00000188765, ENSG00000289136, MIR7158, ENSG00000236790, ENSG00000290023, ADAM17, ENSG00000271855, RRM2, AC010745.2, SMC6,
ENSG00000287881, TTC32, ENSG00000271991, PUM2, AC023137.1, ATAD2B, UBXN2A, TP53I3, NCOA1, CENPO, PTRHD1, DNAJC27, DNAJC27-AS1, DPYSL5, AGBL5-AS1, TRIM54, GTF3C2, GTF3C2-AS2, LOC105374378, FOSL2, CLIP4, ALK, LBH, YIPF4, FEZ2,
VIT, RNU6-577P, STRN, PRKD3, ENSG00000235848, CYP1B1, ATL2, LINC01913, PKDCC, COX7A2L, LOC124900542, RHOQ, ATP6V1E2, SOCS5, ENSG00000222005, NRXN1, CHAC2, MTIF2, CCDC88A, CFAP36, ENSG00000233891, RNU6-612P, RN7SL632P, SANBR, MDH1,
UGP2, ENSG00000289943, ENSG00000288932, SLC1A4, RAB1A, ENSG00000226819, APLF, ANTXR1, AC114802.1, GMCL1, MXD1, PCBP1, AC016700.3, NOTO, TET3, AC073046.1, DCTN1, LOC102724482, SUCLG1, ENSG00000289076, AC022210.2, EIF2AK3, EIF2AK3-DT, FER1L5, LMAN2L,
MITD1, MRPL30, REV1, PDCL3, ENSG00000256637, LINC01102, AC009505.1, AC096669.1, MTLN, MIR4435-2, CKAP2L, ACTR3, AC110769.2, ENSG00000279957, LINC01191, INSIG2, BIN1, AC010976.1, LINC02572, ENSG00000286957, ENSG00000232474, UBXN4, CXCR4, HNMT, ZEB2-AS1,
ENSG00000275372, ENSG00000232606, ACVR2A, ENSG00000231079, LOC105373682, AC023469.2, TNFAIP6, AC097448.1, PRPF40A, ARL6IP6, MARCHF7, AC009961.1, RBMS1, MIR4785, PSMD14-DT, SCN3A, GALNT3, TTC21B, SCN1A, SCN9A, FASTKD1, ENSG00000213981, AC104088.3, LINC01305, ATF2,
MIR933, AC096649.1, ATP5MC3, LNPK, ENSG00000226363, CHROMR, ENSG00000202216, LOC124900526, MIR4437, ENSG00000289389, ZNF804A, GULP1, WDR75, PMS1, ENSG00000280083, ENSG00000230611, SLC39A10, HECW2, SF3B1, RFTN2, FTCDNL1, ENSG00000244301, ENSG00000237166, CFLAR, CFLAR-AS1,
CASP8, CDK15, AC069148.1, CARF, WDR12, LOC100419679, RNU6-474P, ZDBF2, MIR2355, LINC01802, C2orf80, PIKFYVE, ARPC1BP1, AC072062.1, FN1, ENSG00000230695, ENSG00000287498, ENSG00000233143, ARPC2, PNKD, USP37, CNOT9, RNF25, STK36, ANKZF1,
ATG9A, STK11IP, CT75, RNF228, FARSB, DOCK10, MFF, LOC124907995, GCSIR, GPR55, PSMD1, COPS7B, UGT1A6, MSL3P1, ACKR3, HES6, AC124861.2, TGM6, IDH3B, ENSG00000228293, PTPRA, ADISSP, LINC01730, ENSG00000229539, RASSF2,
TMEM230, CDS2, PCNA, GPCPD1, PLCB4, AL353612.1, LINC00687, ESF1, NDUFAF5, AL049794.2, DSTN, RIN2, AL121761.1, KIZ, AL109807.1, RNA5SP478, PYGB, RNU6-384P, AL110115.2, MIR3193, BCL2L1, ATP5MFP7, POFUT1, PLAGL2, ASXL1,
E2F1, CHMP4B, ZNF341-AS1, GSS, LOC124904972, ENSG00000232406, TGIF2, TGIF2-RAB5IF, MTCL2, AL359555.1, MAFB, TOP1, PLCG1, PLCG1-AS1, ZHX3, SRSF6, ENSG00000288000, LINC01728, SEMG1, UBE2C, NCOA5, AL133520.1, AL031666.3, RNU6-563P, ENSG00000234967,
AL357558.3, AL121888.2, AL133342.1, CSE1L, CSE1L-DT, STAU1, ZNFX1, ZFAS1, SNORD12C, ENSG00000274760, ENSG00000277830, SNORD12, SNORD12B, ENSG00000277967, ENSG00000232465, ENSG00000231703, ENSG00000287886, AC006076.1, ENSG00000236352, ENSG00000124097, ANKRD60, MIR124-3, NKAIN4, FLJ16779, STMN3,
TCEA2, ENSG00000279390, AP001172.1, D21S2088E, AP001596.1, MAP3K7CL, TIAM1, TIAM1-AS1, SCAF4, HUNK, OLIG2, ATP5PO, LINC01426, ENSG00000159216, DOP1B, DYRK1A, BRWD1, ENSG00000255568, B3GALT5, MX1, ENSG00000184012, PKNOX1, KRTAP12-5P, C21orf58, PCNT,
XKR3, SLC25A18, RTN4R, ENSG00000188280, THAP7, THAP7-AS1, SDF2L1, AP000553.3, ENSG00000249333, Z99774.1, MIATNB, ENSG00000275942, ENSG00000276991, LOC124905171, HSCB, CCDC117, THOC5, NIPSNAP1, ENSG00000276057, ENSG00000276664, SELENOM, PLA2G3, LIMK2, FBXO7, Z82244.2,
TXN2, C1QTNF6, PDXP-DT, PDXP, CSNK1E, SUN2, ATF4, MRTFA, L3MBTL2, SREBF2, PACSIN2, BIK, EFCAB6-DT, GTSE1, GTSE1-DT, ENSG00000251322, ENSG00000237990, LRRN1, SETMAR, ARL8B, SRGAP3, SRGAP3-AS4, CRELD1, AC022007.1, CSTBP1

Transcription factor: SOX2 (SRY-box transcription factor 2)
